Organism: Drosophila melanogaster
Source: Alliance of Genome Resources curated wild-type expression

Genes expressed here (5):
- Alp4 (Alkaline phosphatase 4): (pharate adult stage P14, in situ reporter) PMID:20187144; (pharate adult stage P11, in situ reporter) PMID:20187144; 24 more
- ccb (central complex broad): (adult stage, in situ reporter) PMID:31285267
- Dop1R1 (Dopamine 1-like receptor 1): (adult stage, immunohistochemistry) PMID:22361394
- lilli (lilliputian): (adult stage, in situ reporter) PMID:22190420; (adult stage, in situ reporter) PMID:24605774; 1 more
- Poxn (Pox neuro): (adult stage, in situ reporter) PMID:24605774; (adult stage, in situ reporter) PMID:31285267

Further genes annotated to more specific terms (1):
- 5-HT7 (5-hydroxytryptamine (serotonin) receptor 7)

Structure: adult ellipsoid body ring neuron R3
R-neuron that has centrifugal projections into the ellipsoid body; there are several subclasses, but they all arborize more proximally than R2 and more anteriorly than R1 (Omoto et al., 2018).
Identifier: FBbt:00003652
Synonyms: ebR3; ER3; R3 neuron
Parent terms: is a adult ellipsoid body R-neuron
Child terms with annotated genes: adult ellipsoid body ring neuron R3d (1); adult ellipsoid body ring neuron R3a (1); adult ellipsoid body ring neuron R3p (1)
